Organism: Gallus gallus
Source: Gene Ontology annotations
Aspect: biological process
Evidence codes: IEA electronic annotation

Genes annotated directly (1):
- PDPR (pyruvate dehydrogenase phosphatase regulatory subunit): involved in, IEA

GO term: positive regulation of pyruvate decarboxylation to acetyl-CoA
Any process that activates or increases the frequency, rate or extent of the chemical reactions and pathways resulting in the formation of acetyl-CoA from pyruvate. In most organisms, this pathway links glycolysis to the TCA cycle, by a series of three reactions carried out by a multisubunit complex called the 'pyruvate dehydrogenase complex', even though pyruvate dehydrogenase activity describes only one of those reactions.
Identifier: GO:0140176
Parent terms: is a regulation of pyruvate decarboxylation to acetyl-CoA; is a positive regulation of acetyl-CoA biosynthesis
Regulates: positively regulates pyruvate decarboxylation to acetyl-CoA
